Organism: Xenopus laevis
Source: Gene Ontology annotations
Aspect: biological process
Evidence codes: IMP mutant phenotype

Genes annotated directly (1):
- ctnnb1.S (catenin beta 1 S homeolog): acts upstream of or within, IMP PMID:16854977

GO term: camera-type eye photoreceptor cell differentiation
The process in which a relatively unspecialized cell acquires the specialized features of a photoreceptor cell in a camera-type eye.
Identifier: GO:0060219
Parent terms: is a eye photoreceptor cell differentiation; part of neural retina development; part of retina morphogenesis in camera-type eye
